Gene list: Seborrheic dermatitis
Species: Homo sapiens
Database: Enrichr library PheWeb 2019
Set type: genes mapped to variants associated with a trait
Resource: http://pheweb.sph.umich.edu/

Genes (20):
- FOXN3 (forkhead box N3)
- EPHA7 (EPH receptor A7)
- CLIP2 (CAP-Gly domain containing linker protein 2)
- NECTIN1 (nectin cell adhesion molecule 1)
- BOD1L1 (biorientation of chromosomes in cell division 1 like 1)
- SMARCA2 (SWI/SNF related BAF chromatin remodeling complex subunit ATPase 2)
- RAB11FIP2 (RAB11 family interacting protein 2)
- TBX5 (T-box transcription factor 5)
- TMEM45B (transmembrane protein 45B)
- CRNN (cornulin)
- NKX2-3 (NK2 homeobox 3)
- ADAMTS16 (ADAM metallopeptidase with thrombospondin type 1 motif 16)
- HMGB1 (high mobility group box 1)
- AC112693.2
- ADGRL3 (adhesion G protein-coupled receptor L3)
- PSG6 (pregnancy specific beta-1-glycoprotein 6)
- TMEM132B (transmembrane protein 132B)
- OSBPL8 (oxysterol binding protein like 8)
- MINDY4B (MINDY family member 4B)
- AC020952.1
